Disease: Coloboma of eyelid
Species: Homo sapiens
Database: DisGeNET, all sources
UMLS: C0521573
Class: Disease or Syndrome

Score 0.3 or more (4):
- PAX6 (paired box 6)
- SALL2 (spalt like transcription factor 2)
- FZD5 (frizzled class receptor 5)
- ABCB6 (ATP binding cassette subfamily B member 6 (LAN blood group))

Score 0.1 to 0.3 (24):
FREM1 ADAR CDH11 DHODH FGFR1 FLI1 KRAS TCOF1 ALX1 POLR1C SEMA3E RNASEH2A TREX1 ADNP SAMHD1 POLR1D RIPK4 CHD7 IFIH1 RNASEH2B RNASEH2C CCNQ ESCO2 KCTD1
